# positive regulation of translation (GO:0045727)

Organism: Rattus norvegicus
Source: miEAA, GO Annotations indirect mature

microRNAs (19):
rno-miR-378a-5p, rno-miR-185-5p, rno-let-7a-5p, rno-miR-26b-5p, rno-let-7i-5p, rno-miR-320-3p, rno-miR-382-5p, rno-miR-338-3p, rno-miR-141-3p, rno-let-7b-5p, rno-let-7c-5p, rno-miR-290, rno-miR-133a-5p, rno-miR-92a-3p, rno-miR-138-5p, rno-miR-543-5p, rno-miR-129-5p, rno-miR-223-3p, rno-let-7d-3p
